# positive regulation of cell projection organization (GO:0031346)

Organism: Danio rerio
Source: FishEnrichr library GO Biological Process 2018
Set type: genes annotated to a Gene Ontology biological process

Genes (10):
- camk1b (calcium/calmodulin dependent protein kinase Ib)
- tenm4 (teneurin transmembrane protein 4)
- scarf1 (scavenger receptor class F, member 1)
- twf1b (twinfilin actin-binding protein 1b)
- twf2 (twinfilin actin binding protein 2)
- twf2b (twinfilin actin-binding protein 2b)
- adcyap1b (adenylate cyclase activating polypeptide 1b)
- camk1a (calcium/calmodulin dependent protein kinase Ia)
- tenm3 (teneurin transmembrane protein 3)
- adcyap1a (adenylate cyclase activating polypeptide 1a)
